ovarian follicle cell stalk formation (GO:0030713)
Drosophila melanogaster, FlyEnrichr library GO Biological Process GeneRIF Predicted zscore

Set type: genes predicted for the term from their co-expression with genes already linked to it

Genes (29):
S PlexB pon Chro fz Wnt5 Utx Inx2 ed pzg CtBP robo2 Inx3 DCP2 fra Psi ci N Tollo klar psq trn dlp jumu jing
chm shg Ino80 pod1
